NFIB (nuclear factor I B)
Homo sapiens, GTRD 20.06

Method: at least one ChIP-seq meta-cluster of the factor in the promoter, -1000 to +100 bp from the transcription start site

Bound genes (2589):
AACS, AASDH, ABCA11P, ABCA15P, ABCA2, ABCA8, ABCC11, ABCC3, ABCC5-AS1, ABCE1, ABHD2, ABR, ABT1, AC004241.4, AC004771.4, AC005323.1, AC005332.4, AC005736.2, AC006026.3, AC006111.1, AC007250.1, AC007728.3, AC008764.5, AC008966.2, AC009065.5,
AC009088.3, AC009093.4, AC009126.1, AC009163.6, AC009511.2, AC009961.1, AC010327.5, AC010761.2, AC011498.1, AC012317.1, AC012442.2, AC013565.3, AC015813.4, AC018521.2, AC020891.1, AC020922.4, AC022098.4, AC022146.2, AC022150.1, AC022364.1, AC022367.1, AC023158.2, AC024267.6, AC024909.1, AC025287.3,
AC027801.1, AC061961.1, AC061975.4, AC064805.1, AC067930.1, AC068473.5, AC068675.1, AC073263.1, AC073283.2, AC078802.1, AC078850.2, AC079313.2, AC079352.1, AC084018.2, AC084809.1, AC087289.2, AC090109.1, AC090193.1, AC090510.2, AC090679.2, AC090753.1, AC090844.2, AC092068.1, AC092567.1, AC092720.1,
AC093503.1, AC096677.2, AC096920.1, AC097487.1, AC103703.1, AC103724.3, AC103952.1, AC104411.1, AC110769.2, AC112484.1, AC113391.1, AC117394.2, AC120498.9, AC124067.4, AC126696.1, AC131009.2, AC134682.1, AC142472.1, AC145285.3, AC211476.2, AC239799.1, AC245014.1, AC245884.1, AC245884.8, ACAD9,
ACADVL, ACAP3, ACAT1, ACBD4, ACOT11, ACOT8, ACOX1, ACOX2, ACOX3, ACP6, ACSF2, ACSS1, ACTL6A, ACTN3, ACTN4, ACTR3, ACVR1, ADAM15, ADAM33, ADAMTS9, ADAP1, ADAT1, ADCYAP1, ADD1, ADGRB2,
ADGRE5, ADGRG6, ADIRF, ADNP2, ADORA3, ADPGK, ADPRS, AEBP2, AEN, AGAP2, AGK, AGK-DT, AGPAT1, AGPAT3, AGR2, AHCYL1, AHCYL2, AHNAK, AIFM1, AK2, AKAP1, AKAP1-DT, AKAP13, AKAP8L, AKIRIN1,
AKR1D1, AKT1, AKT1S1, AKT2, AL008635.1, AL008721.2, AL021578.1, AL022318.1, AL022323.2, AL022724.2, AL031118.1, AL049840.4, AL078590.1, AL080276.2, AL096828.3, AL122035.2, AL135936.1, AL137078.1, AL138760.1, AL139099.4, AL161937.1, AL354707.1, AL355001.2, AL355075.3, AL356289.1,
AL357127.1, AL357673.2, AL358472.4, AL358933.1, AL360268.2, AL365436.2, AL392046.1, AL445531.1, AL450345.1, AL451069.2, AL512380.2, AL513211.1, AL590666.3, AL592114.3, AL627309.3, AL732314.6, ALDH16A1, ALDH3B1, ALDH3B2, ALDOC, ALKBH7, ALOX12P2, ALPL, ALPP, AMBP,
AMN1, AMN1-AS1, AMZ1, ANAPC10, ANAPC2, ANKHD1, ANKHD1-DT, ANKHD1-EIF4EBP3, ANKRD11, ANKRD16, ANKRD2, ANKRD23, ANKRD39, ANP32E, AOPEP, AP000640.1, AP001267.4, AP001363.2, AP001970.1, AP002383.2, AP002770.1, AP003774.1, AP006333.2, AP007216.1, AP1G1,
AP2A1, AP2B1, AP3B2, AP3M2, AP3S2, AP4M1, AP5Z1, APBA3, APBB2, APBB3, APLN, APP, APPBP2, APTX, AQP3, AQP5, AQP5-AS1, AREL1, ARF5, ARFGEF2, ARFIP1, ARG2, ARHGAP24, ARHGEF1, ARHGEF10L,
ARHGEF11, ARHGEF2, ARHGEF37, ARHGEF5, ARHGEF7, ARHGEF9, ARID1A, ARID1B, ARID4A, ARL6IP4, ARMC6, ARMH1, ARMH3, ARRB1, ARRDC1, ARRDC2, ARRDC4, ARSA, ARVCF, ASAP1, ASB12, ASB16-AS1, ASB6, ASB7, ASCC2,
ASIC3, ASNS, ASS1, ATAD2, ATAD3A, ATAD3B, ATF4, ATF5, ATF7, ATF7-NPFF, ATF7IP, ATG4B, ATG4D, ATG5, ATIC, ATL2, ATP11A, ATP1A3, ATP2B4, ATP5F1B, ATP5F1E, ATP5ME, ATP5PD, ATP6V0A2, ATP6V0D1,
ATP6V0E1, ATP6V1A, ATP6V1B1, ATP8B3, ATP9B, ATXN1L, ATXN2, ATXN2L, ATXN7L1, AURKA, AVPI1, AZI2, B3GALNT1, B3GAT3, B3GNT3, B4GALT3, BAALC, BABAM2, BAG1, BAHCC1, BAP1, BATF, BAZ2A, BBX, BCAM,
BCAR3, BCL3, BCL7A, BCR, BCRP3, BDKRB1, BECN1, BGN, BHLHE40-AS1, BLACAT1, BLM, BLOC1S1, BMF, BMP1, BOD1, BPNT1, BRAF, BRCA2, BRD2, BRD3, BRD4, BRI3BP, BRINP2, BRWD1, BSCL2,
BSG, BTBD19, BTK, BUB1B, BUD31, BYSL, C11orf68, C12orf43, C12orf60, C1D, C1orf232, C1orf74, C1QTNF6, C22orf39, C2CD3, C2orf15, C2orf42, C3orf49, C4orf54, C9orf152, C9orf163, CA1, CACNB4, CACUL1, CAD,
CALCP, CALM1, CALM2, CALM3, CALML6, CAMP, CAMTA2, CAND1, CAPN1, CAPN15, CAPS2, CARD19, CARS2, CASKIN2, CASP7, CASP9, CASTOR3P, CASZ1, CATSPERZ, CAV1, CBFA2T2, CBLN3, CBX3, CCDC134, CCDC150,
CCDC159, CCDC17, CCDC183, CCDC192, CCDC33, CCDC40, CCDC59, CCDC61, CCDC77, CCDC86, CCDC86P2, CCDC91, CCDC9B, CCHCR1, CCN1, CCN2, CCN5, CCNA2, CCNC, CCND3, CCNI, CCNL2, CCNP, CCT2, CCT3,
CCT7, CD101-AS1, CD22, CD274, CD276, CD63, CD70, CDAN1, CDC20, CDC20-DT, CDC25A, CDC25C, CDC34, CDC42EP4, CDC5L, CDC73, CDCA3, CDCA5, CDH23-AS1, CDH24, CDH26, CDH4-AS1, CDHR2, CDIP1, CDK11B,
CDK18, CDKL2, CDKN1A, CDON, CELA3A, CENPA, CENPK, CENPS, CENPS-CORT, CENPU, CENPW, CEP112, CEP15, CEP170B, CERCAM, CERS4, CERS6, CES2, CFAP20, CFAP61, CFAP74, CFAP91, CFDP1, CGGBP1, CHAC2,
CHD3, CHD6, CHD7, CHD8, CHKA, CHLSN, CHMP1A, CHMP1B, CHMP4B, CHMP5, CHN1, CHODL, CHPF, CHRM1, CHST4, CHTF18, CIAO2B, CIB2, CIC, CIDECP1, CIITA, CISD1, CISD3, CITED1, CITED2,
CITED4, CKB, CKMT2-AS1, CKS1B, CLASP2, CLCN3, CLDN4, CLDN6, CLEC16A, CLIP4, CLMP, CLPTM1, CLPTM1L, CLSTN1, CLSTN3, CMBL, CMTR1, CNDP2, CNGB1, CNNM3, CNOT3, CNOT7, CNTNAP2, CNTROB, COASY,
COG7, COL16A1, COL27A1, COL4A2, COL7A1, COL9A1, COPE, COPS7A, COPS7B, COPZ1, COQ8B, CORO2B, CORO6, COXFA4L2, CPSF3, CPSF4, CRAMP1, CREB3L2, CREB5, CRELD1, CREM, CRISPLD2, CRNKL1, CRTAP, CRTC2,
CRTC3, CRTC3-AS1, CS, CSF1, CSH2, CSNK1D, CSNK1G2, CSTF1, CSTF3, CSTF3-DT, CTDP1, CTDP1-DT, CTLA4, CTNNA1, CTNND2, CTSA, CTSB, CTSD, CTSH, CTU2, CUEDC1, CUX1, CWC25, CWF19L1, CXCR6,
CXXC1, CYB561, CYB561D1, CYB5B, CYC1, CYCS, CYP2R1, CYP4F11, CYP4F12, CYP4F2, CYP4F3, CYTH1, CYTH2, CYTH3, DAAM1, DAB1, DAPK3, DAXX, DCAF1, DCAF15, DCAF7, DCAF8-DT, DCDC2B, DCHS2, DCPH1,
DCTN4, DCUN1D4, DDB2, DDX23, DDX41, DDX47, DDX49, DDX51, DDX55, DELE1, DENND5A, DGCR8, DGUOK, DHCR7, DHODH, DHRS1, DHRS13, DHRS4L2, DHX36, DHX9, DIABLO, DIAPH1, DICER1, DICER1-AS1, DIP2A,
DIP2B, DISC1, DKFZP434A062, DKKL1, DLC1, DLG3, DLG5, DLL4, DNAAF5, DNAH11, DNAH2, DNAH7, DNAJB11, DNAJB12, DNAJB5, DNAJB5-DT, DNAJC17, DNAJC18, DNAJC5B, DNAJC6, DNASE1L1, DNHD1, DNM2, DNM3, DNMT3A,
DNTTIP1, DOCK6, DOCK8, DPF2, DPP6, DRAP1, DRC3, DRG1, DSCAM-AS1, DUS2, DUSP1, DUSP3, DUSP8, DYNLL1, DYSF, E2F1, E2F6, E2F8, ECE1, ECH1, ECI1, EEF1AKMT2, EEF1D, EFCAB11, EFCAB14,
EFNB3, EFR3B, EGR2, EHBP1L1, EHD1, EHD4, EHHADH, EID3, EIF2AK3, EIF2AK3-DT, EIF2B1, EIF3A, EIF3H, EIF3K, EIF4A1, EIF4EBP3, EIF4H, ELF1, ELFN1-AS1, ELL3, ELMO1, ELMO2, EME1, EML1, EML2,
EMX1, ENC1, ENOSF1, ENOX2, ENPP1, ENSA, ENSG00000105793, ENSG00000115239, ENSG00000120709, ENSG00000125695, ENSG00000130703, ENSG00000133961, ENSG00000139323, ENSG00000148362, ENSG00000154874, ENSG00000158169, ENSG00000159216, ENSG00000159239, ENSG00000166984, ENSG00000173366, ENSG00000176933, ENSG00000178882, ENSG00000185031, ENSG00000196295, ENSG00000196826,
ENSG00000197182, ENSG00000197912, ENSG00000198106, ENSG00000198948, ENSG00000203321, ENSG00000203709, ENSG00000205622, ENSG00000213228, ENSG00000213355, ENSG00000213601, ENSG00000213735, ENSG00000213904, ENSG00000214289, ENSG00000214534, ENSG00000215067, ENSG00000215096, ENSG00000215790, ENSG00000217120, ENSG00000219993, ENSG00000223473, ENSG00000223635, ENSG00000223741, ENSG00000223946, ENSG00000224093, ENSG00000224505,
ENSG00000224579, ENSG00000224666, ENSG00000224713, ENSG00000224761, ENSG00000225511, ENSG00000226041, ENSG00000226200, ENSG00000227141, ENSG00000227589, ENSG00000227790, ENSG00000228236, ENSG00000228238, ENSG00000228327, ENSG00000228450, ENSG00000228903, ENSG00000229015, ENSG00000229672, ENSG00000229716, ENSG00000230118, ENSG00000230310, ENSG00000230428, ENSG00000230434, ENSG00000231294, ENSG00000232743, ENSG00000232756,
ENSG00000232909, ENSG00000233708, ENSG00000233871, ENSG00000233928, ENSG00000234261, ENSG00000234323, ENSG00000234513, ENSG00000234789, ENSG00000234967, ENSG00000235497, ENSG00000235734, ENSG00000236168, ENSG00000237054, ENSG00000237107, ENSG00000237154, ENSG00000237158, ENSG00000237352, ENSG00000237663, ENSG00000241022, ENSG00000241640, ENSG00000241990, ENSG00000242849, ENSG00000243193, ENSG00000243402, ENSG00000243507,
ENSG00000244036, ENSG00000244541, ENSG00000245330, ENSG00000245750, ENSG00000245958, ENSG00000247844, ENSG00000248227, ENSG00000248278, ENSG00000248740, ENSG00000249049, ENSG00000249069, ENSG00000249175, ENSG00000249266, ENSG00000249673, ENSG00000250256, ENSG00000250629, ENSG00000250900, ENSG00000251537, ENSG00000253410, ENSG00000253439, ENSG00000253553, ENSG00000253669, ENSG00000253695, ENSG00000253852, ENSG00000254427,
ENSG00000254929, ENSG00000255054, ENSG00000255139, ENSG00000255147, ENSG00000255236, ENSG00000255254, ENSG00000255427, ENSG00000255471, ENSG00000255568, ENSG00000255700, ENSG00000255835, ENSG00000256044, ENSG00000256632, ENSG00000256637, ENSG00000256861, ENSG00000256982, ENSG00000257303, ENSG00000257477, ENSG00000257488, ENSG00000257818, ENSG00000257976, ENSG00000258072, ENSG00000258120, ENSG00000258311, ENSG00000258539,
ENSG00000258595, ENSG00000258611, ENSG00000258657, ENSG00000258665, ENSG00000258728, ENSG00000258746, ENSG00000258829, ENSG00000259053, ENSG00000259215, ENSG00000259349, ENSG00000259441, ENSG00000259459, ENSG00000259984, ENSG00000260173, ENSG00000260233, ENSG00000260404, ENSG00000260475, ENSG00000260657, ENSG00000260664, ENSG00000260678, ENSG00000260778, ENSG00000260887, ENSG00000260910, ENSG00000260923, ENSG00000260927,
ENSG00000261227, ENSG00000261423, ENSG00000261595, ENSG00000261606, ENSG00000261717, ENSG00000261884, ENSG00000261886, ENSG00000262633, ENSG00000262879, ENSG00000263453, ENSG00000264538, ENSG00000264772, ENSG00000264920, ENSG00000265179, ENSG00000266527, ENSG00000266929, ENSG00000267001, ENSG00000267047, ENSG00000267140, ENSG00000267174, ENSG00000267278, ENSG00000267530, ENSG00000267532, ENSG00000267751, ENSG00000267797,
ENSG00000268061, ENSG00000268133, ENSG00000268173, ENSG00000269145, ENSG00000269388, ENSG00000269516, ENSG00000269921, ENSG00000270252, ENSG00000270578, ENSG00000270673, ENSG00000270699, ENSG00000270866, ENSG00000271136, ENSG00000271888, ENSG00000272162, ENSG00000272192, ENSG00000272195, ENSG00000272546, ENSG00000272556, ENSG00000272645, ENSG00000272734, ENSG00000272752, ENSG00000272894, ENSG00000272933, ENSG00000273084,
ENSG00000273270, ENSG00000273654, ENSG00000276116, ENSG00000276233, ENSG00000277142, ENSG00000277511, ENSG00000277602, ENSG00000278404, ENSG00000278773, ENSG00000278893, ENSG00000278999, ENSG00000279040, ENSG00000279522, ENSG00000279744, ENSG00000279857, ENSG00000279939, ENSG00000280151, ENSG00000280232, ENSG00000280311, ENSG00000280362, ENSG00000280429, ENSG00000280440, ENSG00000281039, ENSG00000281126, ENSG00000283234,
ENSG00000283299, ENSG00000283422, ENSG00000283563, EOLA1, EOLA1-DT, EPAS1, EPHA2, EPHB1, EPN3, EPPK1, EPS15, EPS8, EPS8L1, ERBB2, ERGIC2, ERVW-1, ESPN, ESRP2, ESYT2, ETDC, EVA1C, EVI5L, EVL, EXOC2, EXOC7,
EXOSC9, EXTL2, EXTL3, F12, FAAH, FAAP100, FABP5P3, FADS1, FAHD2A, FAM117A, FAM117B, FAM120AOS, FAM131A, FAM131B-AS2, FAM133B, FAM199X, FAM21EP, FAM221A, FAM225A, FAM225B, FAM237A, FAM78B, FAM86FP, FAM9C, FANCB,
FANCD2, FANCE, FANCI, FAXDC2, FBH1, FBXO15, FBXO16, FBXO24, FBXO25, FBXO33, FBXO34, FBXO34-AS1, FBXO44, FBXO45, FBXO5, FCER2, FCF1, FCMR, FER1L6-AS1, FGD3, FGD5-AS1, FGF1, FGF11, FICD, FITM2,
FKBP14, FKBP2, FKBP4, FLAD1, FLNA, FLYWCH2, FMO1, FNTA, FO704657.1, FOSL2, FOXH1, FOXI1, FOXK1, FOXRED2, FOXS1, FRAS1, FRAT1, FRMD5, FRS2, FRYL, FSTL3, FUT8, FXYD6-AS1, FYB2, G2E3,
G3BP1, GABBR1, GABRE, GABRP, GALNT16, GALNT9, GALNTL5, GALT, GAN, GANAB, GAS5, GASK1A, GASK1B-AS1, GATAD2A, GATC, GBA1, GCH1, GCHFR, GCLC, GDAP1, GDF11, GDF3, GDPD3, GEMIN6, GET4,
GFRA3, GGH, GGT5, GGTA1, GH2, GINM1, GIT1, GLB1L2, GLOD4, GLOD5, GLRX5, GLT1D1, GMDS, GNA12, GNB5, GORAB-AS1, GOSR2, GPAM, GPC6, GPHRA, GPN2, GPNMB, GPR108, GPR35, GPR39,
GRAMD2A, GREB1, GRHL2, GRHL2-DT, GRK2, GRK6, GSAP, GSKIP, GSTCD, GSTP1, GTF2B, GTF2H3, GTF2IP12, GTF2IRD1P1, GTPBP2, GUCD1, GULP1, GUSBP11, GUSBP2, H2AC11, H2AC16, H2AZ2, H2AZ2-DT, H2BC16P, H3-3B,
H4C3, HARS2, HAUS5, HAUS5-DT, HBAP1, HBP1, HCG20, HDAC5, HDGFL2, HECA, HECTD2, HEMK1, HERC1, HERC5, HES4, HES5, HEXIM1, HEXIM2, HEXIM2-AS2, HGSNAT, HIBCH, HIKESHI, HINFP, HINT3, HIPK1,
HIPK1-AS1, HIRA, HLA-A, HLTF, HLTF-AS1, HMGA2, HMGB1, HNRNPA1, HNRNPA2B1, HNRNPC, HNRNPH3, HNRNPL, HNRNPM, HOMER2, HOOK2, HOXB13, HPDL, HPSE, HRCT1, HRH3, HSDL2, HSPB1, HSPG2, HTD2, HTR3A,
HTT, HYAL3, HYCC1, HYCC2, IBA57-DT, IDH3A, IDH3G, IFI30, IFI44L, IFRD2, IFT122, IFT20, IFT27, IFT38, IFT43, IGFBP5, IGHM, IGHMBP2, IGLV3-15, IGSF10, IGSF9, IKBKG, IL10RB, IL18R1, IL1RAP,
IL4I1, IL5RA, IMMP2L, IMPA2, INAVA, INHA, INO80B, INO80B-WBP1, INO80C, INPP4B, INPP5A, INPP5D, INPP5J, INTS10, INTS12, INTS8, IPO11, IQGAP1, IQGAP3, IQSEC2, IRF2, IRF2-DT, IRF2BPL, IRF9, ISG15,
ISG20, ISLR2, ISOC2, IST1, ISY1, ISY1-RAB43, ITFG2, ITGA3, ITGA5, ITGA7, ITGB1BP1, ITGB2, ITIH4, ITM2C, ITPKC, JAG1, JARID2, JOSD2, JPT1, JPT2, JUND, JUP, KANSL1, KANSL1L, KANSL3,
KAT6A, KAT6B, KAT7, KAZALD1, KBTBD2, KBTBD4, KCNJ11, KCNJ3, KCTD1, KCTD11, KCTD14, KCTD2, KCTD7, KDM1A, KDM4B, KDM5A, KDSR, KHDC1, KHNYN, KHSRP, KIAA1143, KIAA1217, KIF14, KIF15, KIF16B,
KIF2A, KIFAP3, KLC1, KLF10, KLHL11, KLK11, KLKB1, KMT2C, KMT5C, KPNA2, KPTN, KRT14, KRT17, KRT18P15, KRT36, KRT40, KRT7, KRT8, KRT80, KRT89P, KRT8P43, KSR1, KYAT3, LAMB1, LAMB3,
LAMC1, LAMC3, LARP1, LARP4B, LARS1, LCE1F, LCEP1, LCN8, LDAH, LDHA, LFNG, LGALS14, LIAS, LIFR, LIG1, LIMD1, LINC00113, LINC00240, LINC00330, LINC00486, LINC00536, LINC00664, LINC00957, LINC01109, LINC01132,
LINC01267, LINC01273, LINC01275, LINC01409, LINC01410, LINC01431, LINC01547, LINC01562, LINC01572, LINC01623, LINC01686, LINC01750, LINC01775, LINC01778, LINC01978, LINC02130, LINC02188, LINC02189, LINC02288, LINC02345, LINC02420, LINC02532, LINC02593, LINC02614, LINC02652,
LINC02746, LINC02846, LINC02889, LINC02897, LINC02908, LINC03011, LINC03052, LINC03146, LINS1, LLGL2, LMAN2L, LMBR1, LMNA, LMNTD1, LMTK2, LNC-LBCS, LNCATV, LOC100289091, LOC100419861, LOC100420423, LOC100652758, LOC101927609, LOC101927993, LOC101928450, LOC101929106,
LOC102723566, LOC105274304, LOC105369167, LOC105370047, LOC105370670, LOC105370777, LOC105370792, LOC105372430, LOC105372710, LOC105373496, LOC105378242, LOC107986208, LOC107986951, LOC124900307, LOC124900402, LOC124900883, LOC124901635, LOC124902096, LOC124903037, LOC124903931, LOC124903956, LOC124904701, LOC340512, LOC390332, LOC646012,
LPCAT1, LPIN2, LPP, LRATD2, LRCH4, LRIG3, LRIG3-DT, LRP12, LRRC1, LRRC37A5P, LRRC40, LRRC52, LRRC59, LRRC71, LRRC8D, LSM4, LTBP1, LTBP3, LTO1, LTV1, LUC7L, LY6S-AS1, LYPD1, LYRM2, LZTS2,
MAB21L3, MACIR, MACROD2, MADD, MAEA, MAF1, MAFA, MAFG, MAGOH, MAGOH-DT, MAGOHB, MAIP1, MALT1, MAML3, MAN2A2, MAP1S, MAP2K1, MAP3K13, MAP4K1, MAP4K2, MAPK8IP3, MAPKAP1, MAPKAPK3, MAPKAPK5, MAPKAPK5-AS1,
MARCHF4, MARCHF7, MARS1, MARVELD3, MATCAP2, MAX, MB, MBD5, MBLAC1, MBNL1, MCCC1, MCCC2, MCF2L, MCF2L2, MCFD2, MCIDAS, MCM10, MCM7, MCM8, MCRS1, MDM2, MED15, MED20, MED24, MED6,
MED9, MEF2A, MEGF8, MELK, MEMO1, MEPCE, MESP1, METAP1D, Metazoa_SRP, METRN, METTL25, METTL2B, METTL4, MFAP4, MFSD1, MFSD6, MGAT5B, MGLL, MGME1, MGP, MGRN1, MIAT, MICAL1, MICAL2, MIIP,
MILIP, MIR1238, MIR141, MIR1915, MIR1915HG, MIR211, MIR3180-5, MIR3188, MIR324, MIR378D1, MIR3913-1, MIR4276, MIR4479, MIR4513, MIR4715, MIR4727, MIR4757, MIR4999, MIR5089, MIR5093, MIR5188, MIR5585, MIR5589, MIR5696, MIR6077,
MIR638, MIR6775, MIR6797, MIR6892, MIR7-3, MIR7-3HG, MIR7111, MIR759, MIR9-1HG, MIR9-3HG, MIR99AHG, MISP, MLX, MLYCD, MMEL1, MMP16, MMP17, MND1, MNT, MOSMO, MOSPD2, MOV10, MPP1, MPP2, MPP3,
MPPED2, MPV17L2, MPZL3, MRM3, MRPL20-AS1, MRPL21, MRPL24, MRPL27, MRPL34, MRPL38, MRPL4, MRPL40, MRPL45, MRPL48, MRPL55, MRPS11, MRPS23, MRRF, MSANTD1, MSI2, MSMO1, MSN, MTA2, MTARC1, MTCO1P12,
MTERF2, MTF2, MTFR2, MTHFD2L, MTMR10, MTOR, MTURN, MUC12, MUC12-AS1, MUC5B, MUS81, MYBBP1A, MYBPC1, MYCBP2, MYCNUT, MYH10, MYH14, MYL11, MYL5, MYL6, MYL6B-AS1, MYLK3, MYO15A, MYO1A, MZF1,
NAA50, NAA80, NACA4P, NADK, NADSYN1, NAGLU, NAIF1, NANS, NARF, NAV2-AS4, NBPF14, NBPF15, NBPF25P, NCAM2, NCAPH, NCBP1, NCBP2, NCBP2AS2, NCK1, NCK1-DT, NCOA2, NCOR2, NDC80, NDUFAF8, NDUFB2,
NDUFB3, NDUFS2, NDUFS3, NDUFV3, NECAB2, NECAB3, NEDD1, NELFA, NEO1, NET1, NEURL2, NEUROD2, NF2, NFATC2IP, NFATC4, NFE2L1, NFE2L1-DT, NFIA, NFIB, NFIC, NFIL3, NFKBIA, NFS1, NFXL1, NGB,
NGDN, NHERF2, NHP2, NKAPP1, NLK, NLRP6, NMB, NME2, NOC4L, NOD2, NOP10, NOP9, NOPCHAP1, NOTCH2NLA, NPEPPS, NPLOC4, NPNT, NPY1R, NR2C2, NRAV, NREP, NRIP1, NRIP2, NSD2, NSMCE2,
NSMCE4A, NSUN7, NTN4, NTSR1, NUBP2, NUDT18, NUMA1, NUMBL, NUP133, NUP153, NUP214, NUP42, NUP62, NUTM1, NXT2, OBSL1, ODAM, OGG1, OLFML3, OMA1, OR7E116P, ORMDL3, OS9, OSBPL1A, OSBPL5,
OSBPL7, OSGIN1, OTUB2, OTUD5, OTULINL, OXA1L, OXA1L-DT, OXSR1, P2RY8, PABPC4L, PABPN1, PACS1, PADI1, PAICS, PAIP2B, PAK1, PALLD, PAM, PAMR1, PAN2, PARN, PCAT19, PCBP1-AS1, PCBP2, PCDH9,
PCDHGC3, PCIF1, PCK1, PCLAF, PDE4A, PDE4DIP, PDE7A, PDE8A, PDGFB, PDK1, PDK3, PDXDC2P-NPIPB14P, PEG10, PFAS, PGAP1, PGBD5, PGD, PGF, PGLYRP2, PGP, PHACTR3, PHB1, PHLDB1, PHPT1, PHTF2,
PIAS1, PIEZO1, PIGG, PIGM, PIGO, PIGO-AS1, PIK3IP1, PIK3R2, PIK3R3, PIK3R5, PINX1, PIPOX, PITX3, PJVK, PKD1, PKIG, PKM, PKNOX1, PKP2, PLA2G4B, PLA2G4D, PLA2G4E-AS1, PLAT, PLAUR, PLBD2,
PLCB4, PLCD3, PLCG1, PLCH1, PLD6, PLEK2, PLEKHA8, PLEKHH3, PLEKHM1, PLOD2, PLS1, PLS3, PMEL, PMP22, PMVK, PNKD, PNKP, PNLIPRP1, PNPLA1, PNRC1, PNRC2, POC1B-GALNT4, POFUT3, POLA1, POLA2,
POLE, POLR1F, POLR1H, POLR1HASP, POLR2E, POLR2M, POM121, POP7, POR, POU2F3, POU6F2-AS1, PPAN, PPAN-P2RY11, PPARD, PPAT, PPFIA4, PPIAP83, PPIG, PPIH, PPIL4, PPM1B, PPM1H, PPM1J, PPM1K, PPM1K-DT,
PPP1R15A, PPP1R16A, PPP1R37, PPP1R3F, PPP2R3B, PPP2R5C, PPP5D1P, PPP6R1, PPWD1, PRADC1, PRC1, PRDX5, PRELID3A, PREX1, PRICKLE2-AS3, PRKACA, PRKCD, PRKCE, PRKCI, PRKD2, PRKRIP1, PRMT1, PRO1804, PROX2, PROZ,
PRPF40B, PRPF6, PRPSAP2, PRR11, PRR14, PRR18, PRSS21, PRSS41, PRSS8, PRUNE2, PRXL2B, PSKH1, PSMD7, PSMD7-DT, PSME3, PTBP1, PTCD1, PTDSS2, PTEN, PTER, PTK2, PTK7, PTMA, PTMS, PTPA,
PTPRF, PTPRG-AS1, PTPRH, PTPRU, PTRH1, PVALB, PVT1, PWWP2A, PXMP2, PYCR2, PYROXD2, R3HDM1, RAB11B, RAB11B-AS1, RAB21, RAB26, RAB28, RAB2B, RAB30, RAB37, RAB3GAP2, RAB40C, RAB5B, RAB5IF, RAB6A,
RAB8A, RABGAP1L, RAD23A, RAD54L, RAET1E-AS1, RAET1L, RALGAPA1, RAMAC, RANBP1, RANBP2, RAP1GAP, RAP2A, RAP2B, RAPGEF3, RARA, RASA3, RASGRF1, RAVER1, RBBP5, RBBP8, RBBP8NL, RBIS, RBKS, RBL2, RBM18,
RBM34, RBM42, RBMXL1, RBPJ, RCBTB1, RCOR1, RDH13, RECQL4, REEP4, RELA, RELB, REPIN1, REPIN1-AS1, RFC1, RFC2, RFC3, RFC3P1, RFWD3, RFX1, RGMA, RGMB, RGMB-AS1, RGS3, RHOBTB2, RHOBTB3,
RHOT2, RIGI, RIPOR1, RLF, RMDN3, RMND1, RMP24, RN7SKP103, RN7SKP106, RN7SKP175, RN7SL1, RN7SL153P, RN7SL211P, RN7SL387P, RN7SL605P, RN7SL653P, RN7SL68P, RN7SL736P, RN7SL743P, RNA5S17, RNA5SP152, RNA5SP349, RNA5SP432, RNA5SP488, RNA5SP89,
RNA5SP94, RNASEK, RNASEK-C17orf49, RNF123, RNF139, RNF139-DT, RNF145, RNF149, RNF150, RNF166, RNF186, RNF19A, RNF212, RNF224, RNF5, RNFT1, RNFT1-DT, RNFT2, RNPS1, RNU1-123P, RNU2-17P, RNU4-38P, RNU6-1201P, RNU6-1228P, RNU6-269P,
RNU6-371P, RNU6-391P, RNU6-563P, RNU6-59P, RNU6ATAC22P, RNU7-115P, RNU7-13P, RNU7-140P, RNVU1-15, RNVU1-28, ROBO3, ROMO1, RORC, RPH3AL, RPL13P8, RPL18A, RPL21P48, RPL23AP79, RPL23P11, RPL24, RPL26P8, RPL36A, RPL36A-HNRNPH2, RPL37, RPL37A,
RPL37A-DT, RPL9, RPLP0P10, RPP14, RPRD1A, RPS14, RPS17P6, RPS18, RPS18P10, RPS27P30, RPS29, RPS3, RPS3AP7, RPS6KB2, RPS6P8, RRM1, RRP1, RRP15, RSF1, RSPH4A, RSRC1, RSRP1, RTBDN, RUMY1, S100A1,
S100A12, S100A13, S100A14, S100A16, S100A8, SAAL1, SALL4, SAMD10, SAMD11, SAP130, SAPCD2, SAXO3, SBNO2, SCAMP1, SCAMP1-AS1, SCAT2, SCFD2, SCGB1D2, SCGB2A2, SCLY, SCML1, SCN1A, SCOC, SCRN2, SCUBE2,
SCYL1, SEC23A, SEC62, SELENBP1, SELPLG, SEMA4B, SEMA4D, SEMA6A, SEMA6D, SEPTIN11, SEPTIN7P13, SEPTIN7P2, SEPTIN9, SERINC2, SERPINF1, SETD5, SF3B5, SFN, SFTPD, SGMS1, SGMS2, SGPP1, SGTA, SH2B3, SH3TC2,
SH3TC2-DT, SHARPIN, SHC1, SHKBP1, SIN3A, SINHCAF, SIVA1, SIX5, SKA2, SKIL, SLC11A2, SLC17A9, SLC19A1, SLC19A2, SLC1A6, SLC22A23, SLC23A1, SLC25A10, SLC25A25, SLC25A28, SLC25A33, SLC25A36, SLC25A37, SLC25A42, SLC25A45,
SLC26A11, SLC2A1, SLC2A4RG, SLC30A7, SLC35A4, SLC35C1, SLC35E1, SLC35F5, SLC38A6, SLC39A1, SLC39A3, SLC3A2, SLC44A1, SLC44A2, SLC44A4, SLC45A4, SLC46A2, SLC5A5, SLC60A2, SLC60A2-DT, SLC6A3, SLC71A3P, SLC9A1, SLC9A6, SLCO2B1,
SLEAR, SLF1, SLX9, SMARCA2, SMARCD2, SMG1P3, SMG7, SMG7-AS1, SMG9, SMIM10, SMIM12, SMIM2-AS1, SMIM22, SMPD4, SMYD3, SNAI1, SNCAIP-AS3, SNHG10, SNORD115-17, SNORD15A, SNRNP70, SNRPA1, SNRPA1-DT, SNRPD3, SNX10-AS1,
SNX25P1, SNX5, SNX8, SOAT1, SOS1, SOX13, SP1, SP2, SPACA7, SPACDR, SPAG4, SPAG5, SPAG7, SPATS2L, SPC24, SPECC1L, SPINT2, SPNS2, SPOCK1, SPRED1, SPRED2, SPRING1, SPSB1, SPSB3, SPTLC1,
SPTLC1P1, SQSTM1, SRCAP, SREBF1, SRFBP1, SRGAP2, SRI, SRPK1, SRSF10, SRSF11, SRSF7, SSNA1, SSTR5, SSTR5-AS1, SSU72, SSU72-AS1, ST14, ST3GAL2, ST8SIA1, STAG3L5P, STARD10, STAT3, STAT6, STEEP1, STING1,
STIP1, STK11, STK11IP, STKLD1, STN1, STOX1, STRA6, STRN3, STT3A, STT3A-AS1, STX16, STX16-NPEPL1, STX3, STX5-DT, STXBP3, SUGP1, SULT1A1, SUPV3L1, SVIP, SYBU, SYCP2L, SYMPK, SYNGR4, SYT12, SYT7,
SYT8, SYTL4, TACO1, TACR1, TAF11, TAF2, TAF7L, TAFAZZIN, TAL1, TARS2, TBC1D1, TBC1D10B, TBC1D17, TBC1D30, TBC1D8, TBL3, TCERG1, TCF19, TCF25, TCF3, TCF7, TCP11L1, TDP1, TDRD5, TDRKH,
TDRKH-AS1, TEAD1, TEAD2, TEDC1, TEF, TENT5B, TEPSIN, TESMIN, TFAP4, TFF1, TFPI, TFR2, TGFB1I1, TGILR, TGM5, THADA, THAP4, THSD4, THUMPD1, TICRR, TIGD4, TINAGL1, TIPARP, TIPIN, TJP3,
TK2, TLE3, TLE5, TLK2, TM2D2, TM4SF4, TMC1, TMED3, TMEM105, TMEM147, TMEM147-AS1, TMEM14B, TMEM14C, TMEM160, TMEM170A, TMEM177, TMEM18, TMEM18-DT, TMEM185B, TMEM198, TMEM210, TMEM230, TMEM248, TMEM39A, TMEM44,
TMEM50A, TMEM52, TMEM53, TMEM60, TMEM69, TMEM87B, TMEM94, TMIGD3, TMOD4, TMPOP2, TMT1A, TMTC2, TMUB2, TNFAIP1, TNFRSF25, TNIP1, TNS2, TOM1L2, TOP2A, TOP2B, TOP6BL, TOX4, TP53BP1, TP53I13, TPGS1,
TPRG1, TPRN, TPRXL, TRA2A, TRA2B, TRABD, TRABD2B, TRAF2, TRAF4, TRAP1, TRAPPC1, TRAPPC2B, TRAPPC9, TRAV32, TRAV9-2, TRD-AS1, TRDD2, TRIAP1, TRIB1, TRIB3, TRIM16L, TRIM65, TRIM7, TRIP10, TRIP4,
TRIP6, TRMT1, TRMT112, TRMT2A, TRMT44, TRMT5, TRMT6, TRMT61B, TRNAU1AP, TRNT1, TRPV2, TRRAP, TSACC, TSC22D2, TSC22D4, TSGA10, TSHZ2, TSLIG2, TSNARE1, TSPAN31, TSPAN4, TSPAN9, TSPY26P, TSTD2, TTC1,
TTC22, TTC4, TTC7A, TTF2, TTLL5, TTPAL, TTYH1, TUBB4B, TUFT1, TULP3, TUSC1, TUT7, TVP23B, TXNL1, TYRO3, TYRP1, TYW5, UBA2, UBAP2L, UBB, UBC, UBE2G1, UBE2H, UBE2Q1, UBE2Q1-AS1,
UBE2V1P10, UBE2Z, UBP1, UBR2, UBXN11, UCN, UFD1, UFD1-AS1, UGT1A6, UICLM, ULK3, UNC5A, UPP1, UPP2, UPRT, UQCC6, URB1, USF3, USP14, USP19, USP22, USP3, USP36, VAX2, VGLL4,
VILL, VIM, VIM-AS1, VLDLR-AS1, VN1R105P, VPS13B, VPS13B-DT, VPS26C, VPS33A, VPS36, VPS37A, VPS37B, VPS51, VPS52, VPS72, VPS9D1, VPS9D1-AS1, VTA1, VTRNA1-1, VWA5B2, VWA7, WASHC2A, WASHC5, WBP4, WDFY1,
WDFY2, WDR13, WDR4, WDR53, WDR74, WDR83, WDR83OS, WDR90, WEE1, WFDC3, WIF1, WIPI1, WNT2B, WSB2, WWC1, WWOX, WWP1, XKRX, XPO1, XRCC2, XRCC3, XRCC6P2, YAP1, YBX3, YIF1A,
YJU2, YTHDC2, YTHDF3, Y_RNA, Z99572.1, ZAR1L, ZBTB20, ZBTB3, ZBTB37, ZC3H11A, ZC3H3, ZCCHC9, ZCWPW1, ZCWPW2, ZDHHC1, ZDHHC16, ZDHHC18, ZDHHC1P1, ZDHHC20P3, ZDHHC24, ZDHHC7, ZFAND2A, ZFAND2A-DT, ZFAND2B, ZFAND4,
ZFAND6, ZFHX3-AS1, ZFP36L1, ZFP57, ZFP64, ZFPL1, ZFYVE16, ZFYVE21, ZFYVE27, ZMIZ1-AS1, ZMYM1, ZMYM2, ZMYM5, ZMYND8, ZNF143, ZNF143-AS1, ZNF180, ZNF200, ZNF281, ZNF331, ZNF335, ZNF341-AS1, ZNF451, ZNF460, ZNF460-AS1,
ZNF473, ZNF484, ZNF490, ZNF519, ZNF530, ZNF547, ZNF549, ZNF564, ZNF580, ZNF581, ZNF593, ZNF594, ZNF594-DT, ZNF609, ZNF629, ZNF653, ZNF654, ZNF681, ZNF687, ZNF687-AS1, ZNF697, ZNF718, ZNF721, ZNF724, ZNF76,
ZNF775, ZNF791, ZNF792, ZNF8, ZNF8-DT, ZNF8-ERVK3-1, ZNF823, ZNRD2, ZP3, ZRANB3, ZSCAN16-AS1, ZSWIM3, ZSWIM4, ZYX
